# childhood astrocytic tumor

Organism: Drosophila melanogaster
Source: Alliance of Genome Resources disease annotations
Evidence codes: IEA electronic annotation

Associated genes (1):
- Rtel1 (Regulator of telomere elongation helicase 1): implicated via orthology, IEA based on RTEL1 (Hsa)

Identifier: DOID:3079
Synonyms: juvenile astrocytoma; pediatric astrocytoma
Parent terms: is a malignant astrocytoma
